Organism: Rattus norvegicus
Source: Alliance of Genome Resources disease annotations
Evidence codes: IEA electronic annotation

Associated genes (1):
- Myo7a (myosin VIIA): implicated via orthology, IEA based on MYO7A (Hsa), Myo7a (Mmu), ck (Dme)

Disease: autosomal recessive nonsyndromic deafness 2
An autosomal recessive nonsyndromic deafness that has material basis in mutation in the MYO7A gene on chromosome 11q13.
Identifier: DOID:0110477
Synonyms: autosomal recessive deafness 2; AUTOSOMAL RECESSIVE NONSYNDROMIC HEARING LOSS 2; DFNB2; neurosensory nonsyndromic recessive deafness 2; NSRD2
Parent terms: is a autosomal recessive nonsyndromic deafness
